GO term: cyclin binding
Species: Canis lupus familiaris
Database: Gene Ontology annotations
Description: Binding to cyclins, proteins whose levels in a cell varies markedly during the cell cycle, rising steadily until mitosis, then falling abruptly to zero. As cyclins reach a threshold level, they are thought to drive cells into G2 phase and thus to mitosis.
Identifier: GO:0030332
Parent terms: is a protein binding
Aspect: molecular function
Evidence codes: IBA biological aspect of ancestor; IEA electronic annotation

Genes annotated directly (3):
- CDK15 (cyclin dependent kinase 15): enables, IBA; IEA
- INCA1 (inhibitor of CDK, cyclin A1 interacting protein 1): enables, IBA; IEA
- KLHDC9 (kelch domain containing 9): enables, IBA; IEA

Genes annotated directly: enables, IEA (17):
- A0A8I3N1C2
- CDK1 (cyclin dependent kinase 1)
- CDK12 (cyclin dependent kinase 12)
- CDK13 (cyclin dependent kinase 13)
- CDK14 (cyclin dependent kinase 14)
- CDK2 (cyclin dependent kinase 2)
- CDK3 (cyclin dependent kinase 3)
- CDK4 (cyclin dependent kinase 4)
- CDK5RAP3 (CDK5 regulatory subunit associated protein 3)
- CDK6 (cyclin dependent kinase 6)
- CDKN1B (cyclin dependent kinase inhibitor 1B)
- FBXW7 (F-box and WD repeat domain containing 7)
- GPS2 (G protein pathway suppressor 2)
- HDAC3 (histone deacetylase 3)
- POLN (DNA polymerase nu)
- UBE3D (ubiquitin protein ligase E3D)
- XRCC6 (X-ray repair cross complementing 6)
